Organism: Xenopus laevis
Source: Alliance of Genome Resources disease annotations
Evidence codes: IEA electronic annotation

Associated genes (4):
- lta.L (lymphotoxin alpha L homeolog): implicated via orthology, IEA based on LTA (Hsa)
- lta.S (lymphotoxin alpha S homeolog): implicated via orthology, IEA based on LTA (Hsa)
- tnf.L (tumor necrosis factor L homeolog): implicated via orthology, IEA based on TNF (Hsa)
- tnf.S (tumor necrosis factor S homeolog): implicated via orthology, IEA based on TNF (Hsa)

Disease: pustulosis of palm and sole
Identifier: DOID:4398
Synonyms: acropustulosis; palmoplantar pustulosis; pustular psoriasis of the palms and/or soles
Parent terms: is a dermatitis; is a psoriasis
